RBMY1B (Homo sapiens): relations recorded in curated interaction databases

RBMY1B interacts with NT5C3B (BioGRID) [PMID 33961781].